SUSD2 (Homo sapiens): relations recorded in curated interaction databases

SUSD2 interacts with ADAM30 (BioGRID) [PMID 33961781]; ATF2 (BIND) [PMID 15546613]; CLEC2B (BioGRID) [PMID 33961781]; DENND4A (BIND) [PMID 14980218]; E2F1 (BIND) [PMID 11799066, 11799067]; E2F4 (BIND) [PMID 11799066, 11799067, 15525513, 15782160]; ECEL1 (BioGRID) [PMID 33961781]; ESR1 (BIND) [PMID 16009131]; FOXA1 (BIND) [PMID 16009131]; H3-4 (BIND) [PMID 15680324]; HEATR6 (BIND) [PMID 16009131]; HLA-G (BioGRID) [PMID 33961781]; JUN (BIND) [PMID 15546613]; KRTAP10-8 (IntAct/BioGRID) [PMID 32296183]; LGALS1 (IntAct/BioGRID) [PMID 17353931, 33961781]; NAAA (BioGRID) [PMID 33961781]; NUP35 (BioGRID) [PMID 32344865]; PLPPR2 (BioGRID) [PMID 33961781]; POLR2A (BIND) [PMID 15899964, 16009131]; RBL2 (BIND) [PMID 15525513]; RELA (BIND) [PMID 14527995]; SDF2L1 (BioGRID) [PMID 33961781]; SP1 (BIND) [PMID 14980218]; ST8SIA3 (BioGRID) [PMID 33961781]; TAF1 (BIND) [PMID 15899964].
SUSD2 interacts with TMEM106A (BioGRID) [PMID 33961781]; TNS2 (IntAct/BioGRID) [PMID 32296183]; TP53 (BIND) [PMID 14980218]; UGGT1 (IntAct/BioGRID) [PMID 17353931]; UGT1A7 (BioGRID) [PMID 33961781].